# resistance to chemicals: decreased (mefloquine)

Organism: Saccharomyces cerevisiae S288C
Source: Saccharomyces Genome Database phenotype annotations

Genes whose perturbation gives this phenotype (171):
- AKR1: null, systematic mutation set PMID:23202731
- APL2: null, systematic mutation set PMID:23202731
- APL5: null, systematic mutation set PMID:23202731
- APM2 (Apm2p): null, systematic mutation set PMID:23202731
- APM3: null, systematic mutation set PMID:23202731
- APQ12: null, systematic mutation set PMID:23202731
- APS3: null, systematic mutation set PMID:23202731
- ARF1 (Arf family GTPase ARF1): null, systematic mutation set PMID:23202731
- ARF2: null, systematic mutation set PMID:23202731
- ARG82: null, systematic mutation set PMID:23202731
- ARL1: null, systematic mutation set PMID:23202731
- ARL3: null, systematic mutation set PMID:23202731
- ARV1: null, systematic mutation set PMID:23202731
- ATG14: null, systematic mutation set PMID:23202731
- ATG3: null, systematic mutation set PMID:23202731
- AYR1: null, systematic mutation set PMID:23202731
- BCK1: null, systematic mutation set PMID:23202731
- BST1: null, systematic mutation set PMID:23202731
- BUD14: null, systematic mutation set PMID:23202731
- CCH1: null, systematic mutation set PMID:23202731
- CCZ1: null, systematic mutation set PMID:23202731
- CDC42: null, systematic mutation set PMID:23202731
- CDC50: null, systematic mutation set PMID:23202731
- CHS5: null, systematic mutation set PMID:23202731
- CMD1 (calmodulin): null, systematic mutation set PMID:23202731
- CWH43: null, systematic mutation set PMID:23202731
- CYC8: null, systematic mutation set PMID:23202731
- DNF1: null, systematic mutation set PMID:23202731
- DNF2: null, systematic mutation set PMID:23202731
- DOP1: null, systematic mutation set PMID:23202731
- DPM1: null, systematic mutation set PMID:23202731
- DRS2: null, systematic mutation set PMID:23202731
- ELO3: null, systematic mutation set PMID:23202731
- END3: null, systematic mutation set PMID:23202731
- ENT3: null, systematic mutation set PMID:23202731
- ERD1: null, systematic mutation set PMID:23202731
- ERG12: null, systematic mutation set PMID:23202731
- ERG2: null, systematic mutation set PMID:23202731
- ERG28: null, systematic mutation set PMID:23202731
- ERG4: null, systematic mutation set PMID:23202731
- ERG6: null, systematic mutation set PMID:23202731
- ERP6: null, systematic mutation set PMID:23202731
- ERV14: null, systematic mutation set PMID:23202731
- FEN2: null, systematic mutation set PMID:23202731
- FIG4: null, systematic mutation set PMID:23202731
- GEF1 (Gef1p): null, systematic mutation set PMID:23202731
- GGA2: null, systematic mutation set PMID:23202731
- GPD1: null, systematic mutation set PMID:23202731
- GPI14: null, systematic mutation set PMID:23202731
- GPI16: null, systematic mutation set PMID:23202731
- GPI18: null, systematic mutation set PMID:23202731
- GUP1: null, systematic mutation set PMID:23202731
- GYP5: null, systematic mutation set PMID:23202731
- IDI1 (isopentenyl-diphosphate delta-isomerase IDI1): null, systematic mutation set PMID:23202731
- INO4: null, systematic mutation set PMID:23202731
- INP51: null, systematic mutation set PMID:23202731
- IPT1: null, systematic mutation set PMID:23202731
- IRS4: null, systematic mutation set PMID:23202731
- KAR9: null, systematic mutation set PMID:23202731
- KCS1: null, systematic mutation set PMID:23202731
- KES1: null, systematic mutation set PMID:23202731
- LAA1: null, systematic mutation set PMID:23202731
- LAS21: null, systematic mutation set PMID:23202731
- LDB17: null, systematic mutation set PMID:23202731
- LEM3: null, systematic mutation set PMID:23202731
- LOA1: null, systematic mutation set PMID:23202731
- LPP1: null, systematic mutation set PMID:23202731
- LSB6: null, systematic mutation set PMID:23202731
- MNN11: null, systematic mutation set PMID:23202731
- MON1: null, systematic mutation set PMID:23202731
- MON2: null, systematic mutation set PMID:23202731
- MSB3: null, systematic mutation set PMID:23202731
- MYO3: null, systematic mutation set PMID:23202731
- NCE101: null, systematic mutation set PMID:23202731
- NEM1: null, systematic mutation set PMID:23202731
- NEO1: null, systematic mutation set PMID:23202731
- NPP1: null, systematic mutation set PMID:23202731
- OPI3: null, systematic mutation set PMID:23202731
- OSH2: null, systematic mutation set PMID:23202731
- PEP12: null, systematic mutation set PMID:23202731
- PEP3: null, systematic mutation set PMID:23202731
- PEP7: null, systematic mutation set PMID:23202731
- PEP8: null, systematic mutation set PMID:23202731
- PER1: null, systematic mutation set PMID:23202731
- PHO80: null, systematic mutation set PMID:23202731
- PHO85: null, systematic mutation set PMID:23202731
- PHO86: null, systematic mutation set PMID:23202731
- PIK1: null, systematic mutation set PMID:23202731
- PLB3: null, systematic mutation set PMID:23202731
- PMR1: null, systematic mutation set PMID:23202731
- PXA1: null, systematic mutation set PMID:23202731
- RCY1: null, systematic mutation set PMID:23202731
- RGP1: null, systematic mutation set PMID:23202731
- RIC1: null, systematic mutation set PMID:23202731
- RSF1: null, systematic mutation set PMID:23202731
- RVS167 (amphiphysin): null, systematic mutation set PMID:23202731
- SAC1 (phosphatidylinositol-3-phosphatase SAC1): null, systematic mutation set PMID:23202731
- SAM37: null, systematic mutation set PMID:23202731
- SCS2: null, systematic mutation set PMID:23202731
- SCS7: null, systematic mutation set PMID:23202731
- SEC1: null, systematic mutation set PMID:23202731
- SEC14: null, systematic mutation set PMID:23202731
- SEC22: null, systematic mutation set PMID:23202731
- SEC4: null, systematic mutation set PMID:23202731
- SEC5: null, systematic mutation set PMID:23202731
- SEM1: null, systematic mutation set PMID:23202731
- SFH5: null, systematic mutation set PMID:23202731
- SKY1: null, systematic mutation set PMID:23202731
- SLA1: null, systematic mutation set PMID:23202731
- SLC1: null, systematic mutation set PMID:23202731
- SLT2: null, systematic mutation set PMID:23202731
- SMY1: null, systematic mutation set PMID:23202731
- SNF7: null, systematic mutation set PMID:23202731
- SNF8: null, systematic mutation set PMID:23202731
- SPO7: null, systematic mutation set PMID:23202731
- SRB8: null, systematic mutation set PMID:23202731
- SRO7: null, systematic mutation set PMID:23202731
- SSN2: null, systematic mutation set PMID:23202731
- SSN3: null, systematic mutation set PMID:23202731
- SSN8: null, systematic mutation set PMID:23202731
- STE20: null, systematic mutation set PMID:23202731
- STE6: null, systematic mutation set PMID:23202731
- STP22: null, systematic mutation set PMID:23202731
- SVL3: null, systematic mutation set PMID:23202731
- SWF1: null, systematic mutation set PMID:23202731
- SWH1: null, systematic mutation set PMID:23202731
- SYS1: null, systematic mutation set PMID:23202731
- SYT1: null, systematic mutation set PMID:23202731
- TIP20: null, systematic mutation set PMID:23202731
- TLG2: null, systematic mutation set PMID:23202731
- TOM5: null, systematic mutation set PMID:23202731
- TOM7: null, systematic mutation set PMID:23202731
- TPM1: null, systematic mutation set PMID:23202731
- UME6: null, systematic mutation set PMID:23202731
- VAM10: null, systematic mutation set PMID:23202731
- VAM3: null, systematic mutation set PMID:23202731
- VAM6: null, systematic mutation set PMID:23202731
- VAM7: null, systematic mutation set PMID:23202731
- VIP1: null, systematic mutation set PMID:23202731
- VPS1: null, systematic mutation set PMID:23202731
- VPS13: null, systematic mutation set PMID:23202731
- VPS15: null, systematic mutation set PMID:23202731
- VPS16: null, systematic mutation set PMID:23202731
- VPS20: null, systematic mutation set PMID:23202731
- VPS21: null, systematic mutation set PMID:23202731
- VPS25: null, systematic mutation set PMID:23202731
- VPS27: null, systematic mutation set PMID:23202731
- VPS28 (ESCRT-I subunit protein VPS28): null, systematic mutation set PMID:23202731
- VPS29: null, systematic mutation set PMID:23202731
- VPS3: null, systematic mutation set PMID:23202731
- VPS30: null, systematic mutation set PMID:23202731
- VPS33: null, systematic mutation set PMID:23202731
- VPS35: null, systematic mutation set PMID:23202731
- VPS36: null, systematic mutation set PMID:23202731
- VPS38: null, systematic mutation set PMID:23202731
- VPS4: null, systematic mutation set PMID:23202731
- VPS41: null, systematic mutation set PMID:23202731
- VPS5: null, systematic mutation set PMID:23202731
- VPS51: null, systematic mutation set PMID:23202731
- VPS52 (Vps52p): null, systematic mutation set PMID:23202731
- VPS53: null, systematic mutation set PMID:23202731
- VPS71: null, systematic mutation set PMID:23202731
- VPS74: null, systematic mutation set PMID:23202731
- VPS9: null, systematic mutation set PMID:23202731
- VRP1: null, systematic mutation set PMID:23202731
- YEH2: null, systematic mutation set PMID:23202731
- YPK1: null, systematic mutation set PMID:23202731
- YPT31: null, systematic mutation set PMID:23202731
- YPT6: null, systematic mutation set PMID:23202731
- YPT7: null, systematic mutation set PMID:23202731
- ZAP1: null, systematic mutation set PMID:23202731

Parent terms: is a resistance to chemicals: decreased
